Gene list: HP_BOWING_OF_THE_VOCAL_CORDS
Species: Homo sapiens
Database: MSigDB 2026.2.Hs, Human Phenotype Ontology
Description: Bowing of the vocal cords. Bowing (abnormal curvature) of the vocal folds. [https://orcid.org/0000-0002-0736-9199]
Exact source: HP:0008756

Members (7):
- ABCD3 (ATP binding cassette subfamily D member 3)
- GIPC1 (GIPC PDZ domain containing family member 1)
- LRP12 (LDL receptor related protein 12)
- MATR3 (matrin 3)
- NOTCH2NLC (notch 2 N-terminal like C)
- NUTM2B-AS1 (NUTM2B antisense RNA 1)
- RILPL1 (Rab interacting lysosomal protein like 1)
